Organism: Danio rerio
Source: FishEnrichr library GO Biological Process 2018
Set type: genes annotated to a Gene Ontology biological process

Genes (10):
- zgc:123305 (zgc:123305)
- gpat3 (glycerol-3-phosphate acyltransferase 3)
- gpat2 (glycerol-3-phosphate acyltransferase 2, mitochondrial)
- gnpat (glyceronephosphate O-acyltransferase)
- gpam (glycerol-3-phosphate acyltransferase, mitochondrial)
- agpat9l (1-acylglycerol-3-phosphate O-acyltransferase 9, like)
- dgat1b (diacylglycerol O-acyltransferase 1b)
- dgat1a (diacylglycerol O-acyltransferase 1a)
- si:ch73-21k16
- lpin1a (lipin 1a)

Set: acylglycerol biosynthetic process (GO:0046463)
